GO0032094 response to food
Mus musculus, miEAA, miRWalk GO mature

microRNAs (4):
mmu-miR-149-5p mmu-miR-709 mmu-miR-101a-3p mmu-let-7b-5p
